Organism: Mus musculus
Source: miEAA, GO Annotations indirect mature

microRNAs (13):
mmu-let-7b-5p mmu-miR-137-3p mmu-miR-153-3p mmu-miR-17-5p mmu-miR-181a-5p mmu-miR-20a-5p mmu-miR-297a-5p mmu-miR-30e-5p mmu-miR-340-5p mmu-miR-363-3p mmu-miR-503-5p mmu-miR-664-3p mmu-miR-92a-3p

microRNA set: female genitalia development (GO:0030540)
